Organism: Danio rerio
Source: Gene Ontology annotations
Aspect: molecular function
Evidence codes: IBA biological aspect of ancestor; IEA electronic annotation; ISS sequence or structural similarity

Genes annotated directly (2):
- maoa: enables, IEA; ISS; IBA
- si:ch211-127i16.2 (si:ch211-127i16.2): enables, IEA

Further genes annotated to more specific terms (4):
il4i1 aoc2 paox1 ddo

GO term: monoamine oxidase activity
Catalysis of the reaction: RCH2NHR' + H2O + O2 = RCHO + R'NH2 + H2O2.
Identifier: GO:0097621
Synonyms: amine:oxygen oxidoreductase (deaminating) activity
Parent terms: is a oxidoreductase activity, acting on the CH-NH2 group of donors, oxygen as acceptor
Child terms with annotated genes: primary methylamine oxidase activity (6)
